maintenance of synapse structure
Homo sapiens, Gene Ontology annotations

A process that preserves the structural organistation and orientation of a synaptic cellular component such as the synaptic cytoskeleton and molecular scaffolds.

Identifier: GO:0099558
Synonyms: synaptic maintenance
Parent terms: is a cell junction maintenance; is a synapse organization
Child terms with annotated genes: maintenance of presynaptic active zone structure (7); maintenance of postsynaptic specialization structure (16)
Aspect: biological process
Evidence codes: IBA biological aspect of ancestor; IDA direct assay; IEA electronic annotation; IGI genetic interaction; IMP mutant phenotype; ISS sequence or structural similarity; TAS traceable author statement

Genes annotated directly (8):
- APPL1 (adaptor protein, phosphotyrosine interacting with PH domain and leucine zipper 1): involved in, IDA (occurs in glutamatergic synapse; occurs in hippocampal formation) PMID:21236345; IMP (occurs in glutamatergic synapse; occurs in hippocampal formation) PMID:21236345
- CBLN1 (cerebellin 1 precursor): involved in, ISS; IBA; IEA
- CBLN2 (cerebellin 2 precursor): involved in, ISS; IBA; IEA
- DCTN1 (dynactin subunit 1): involved in, TAS (occurs in neuromuscular junction) PMID:18305234
- GRN (granulin precursor): involved in, IEA
- PLXNA4 (plexin A4): involved in, IEA
- SDF4 (stromal cell derived factor 4): involved in, IGI with FB:FBgn0051475 PMID:33667157
- SORT1 (sortilin 1): involved in, IEA

Genes annotated directly: involved in, IBA (7):
CBLN4, C1QL2, C1QTNF3, C1QL1, C1QL4, CBLN3, C1QL3

Further genes annotated to more specific terms (23):
- ERC1 (ELKS/RAB6-interacting/CAST family member 1)
- CADM1 (cell adhesion molecule 1)
- OPHN1 (oligophrenin 1)
- DLG4 (discs large MAGUK scaffold protein 4)
- TANC2 (tetratricopeptide repeat, ankyrin repeat and coiled-coil containing 2)
- RIMS2 (regulating synaptic membrane exocytosis 2)
- DLG1 (discs large MAGUK scaffold protein 1)
- RIMS1 (regulating synaptic membrane exocytosis 1)
- DLG2 (discs large MAGUK scaffold protein 2)
- RIMS3 (regulating synaptic membrane exocytosis 3)
- ERC2 (ELKS/RAB6-interacting/CAST family member 2)
- PPFIA2 (PPFI scaffold protein A2)
- PRICKLE1 (prickle planar cell polarity protein 1)
- ITGB3 (integrin subunit beta 3)
- SYNGAP1 (synaptic Ras GTPase activating protein 1)
- RAPSN (receptor associated protein of the synapse)
- SHANK1 (SH3 and multiple ankyrin repeat domains 1)
- CSMD2 (CUB and Sushi multiple domains 2)
- GIT1 (GIT ArfGAP 1)
- DLG3 (discs large MAGUK scaffold protein 3)
- PCLO (piccolo presynaptic cytomatrix protein)
- ARF6 (ARF GTPase 6)
- BSN (bassoon presynaptic cytomatrix protein)
